RXRB (retinoid X receptor beta) (part 3 of 4)
Homo sapiens, UniBind robust binding sites

Method: ChIP-seq peaks with a well-placed motif match, within 1000 bases of a transcription start site; from most of the collection's experiments

Genes with a site, most supported first, continued:
MAU2, GATAD2A, TSSK6, NDUFA13, ENSG00000258674, GMIP, ZNF101, ZNF14, ZNF253, ZNF737, ZNF430, ZNF714, ZNF431, ZNF708, ZNF738, ZNF493, ZNF43, ZNF724, AC092329.4, ENSG00000269107, ENSG00000283201, ZNF91, ZNF675, LINC00662, LINC02987,
PLEKHF1, CCNE1, AC008798.2, NUDT19, ENSG00000267475, SLC7A9, CEP89, FAAP24, RHPN2, AC008738.1, ENSG00000289378, ENSG00000267714, AC008738.6, CEBPA, CEBPA-DT, AC008738.2, PEPD, CHST8, LSM14A, AC010504.1, GPI, ENSG00000271049, LINC02965, ZNF30, ENSG00000270876,
GRAMD1A, HPN, FXYD3, LGI4, AC002128.2, ENSG00000288942, HAMP, ENSG00000288731, ENSG00000289246, GAPDHS, TMEM147, TMEM147-AS1, HAUS5, HAUS5-DT, RBM42, COX6B1, ENSG00000226510, IGFLR1, LIN37, TEX14BP, PRODH2, ENSG00000267786, SDHAF1, SYNE4, WDR62,
THAP8, CAPNS1, ZNF146, ZNF565, ENSG00000266973, AC092295.1, ZNF260, ZNF529, ZNF529-AS1, ZNF567, ENSG00000225975, ZNF585A, ZNF875, ZNF527, ZNF570, ZNF569, ZFP30, ZNF781, ZNF573, ENSG00000267422, SPINT2, C19orf33, AC005625.1, GGN, SPRED3,
MAP4K1, EIF3K, ENSG00000267375, AC104534.1, ECH1, SIRT2, NFKBIB, SARS2, FBXO17, AC010605.1, PAK4, GMFG, ENSG00000290031, SAMD4B, AC011445.2, SUPT5H, TIMM50, EID2, FBL, ENSG00000187534, ZNF780A, AC005614.1, ENSG00000269749, MAP3K10, CCNP,
MIR641, PLD3, C19orf47, PRX, SERTAD3, SERTAD3-AS1, BLVRB, SPTBN4, LTBP4, SNRPA, CYP2S1, AXL, TMEM91, B9D2, ENSG00000255730, AC011462.2, DMAC2, PCAT19, LYPD4, RPS19, CD79A, ARHGEF1, ZNF574, ENSG00000289115, DEDD2,
ZNF526, GSK3A, ENSG00000279539, ERF, ENSG00000268643, CIC, ENSG00000213904, XRCC1, PINLYP, L34079.3, ZNF428, ZNF283, AC006213.2, ENSG00000267191, ZNF221, ZNF155, ZNF222, ENSG00000267022, ENSG00000267144, ZNF223, ZNF227, ZNF235, ZNF112, ENSG00000267173, ZNF285,
IGSF23, MIR4531, ENSG00000252200, CEACAM16-AS1, ENSG00000288773, ENSG00000236807, LOC124900431, BCAM, TOMM40, ENSG00000267282, ENSG00000224916, APOC4, APOC2, RELB, PPP1R37, ENSG00000267348, NKPD1, MARK4, PPP1R13L, ERCC1, FOSB, RTN2, EML2, FBXO46, ENSG00000267395,
SIX5, DMPK, DMWD, MYPOP, NANOS2, IGFL4, HIF3A, CALM3, PPP5D1P, PRKD2, AP2S1, ARHGAP35, ZC3H4, MIR3190, MIR3191, BBC3, CCDC9, AC008532.1, C5AR1, KPTN, ENSG00000268061, EHD2, SELENOW, TPRX2, SULT2A1,
ZNF114, ENSG00000268186, SYNGR4, TMEM143, GRWD1, CYTH2, LOC105372430, LMTK3, SULT2B1, SACK1E, SPHK2, RPL18, AC022154.1, DBP, SEC1P, MAMSTR, FGF21, RNU6-317P, LOC105372432, PLEKHA4, PPP1R15A, BAX, FTL, GYS1, RUVBL2,
LIN7B, PPFIA3, C19orf73, HRC, ENSG00000268157, TEAD2, DKKL1, PRR12, BCL2L12, IRF3, MED25, PTOV1, PTOV1-AS1, PNKP, IL4I1, ATF5, NUP62, ENSG00000287001, KCNC3, NR1H2, ASPDH, VSIG10L, ETFB, SPACA6, FPR1,
ZNF649, ZNF350, ZNF615, ZNF614, ZNF432, AC011468.5, ZNF841, PPP2R1A, ZNF836, ENSG00000267827, AC010320.1, ZNF766, ZNF480, AC010320.3, ZNF808, ZNF701, ZNF83, LOC122539214, ENSG00000288953, ZNF611, ZNF600, ZNF888, ENSG00000269646, ZNF816, ZNF816-ZNF321P,
ZNF525, ZNF765, ZNF761, ZNF331, LOC284379, ENSG00000270347, ENSG00000269842, SEPTIN7P8, ENSG00000238150, NLRP12, MYADM, ENSG00000228323, PRPF31, TFPT, LENG1, MBOAT7, TSEN34, AC245884.8, LENG8, LENG8-AS1, LENG9, RDH13, PPP1R12C, AC010327.8, SYT5,
AC010327.5, AC010327.7, TMEM86B, PPP6R1, TMEM190, AC020922.3, RPL28, UBE2S, ENSG00000279063, ZNF628, ENSG00000269859, NAT14, SBK3, ZNF579, ZNF524, FIZ1, ZNF784, ZNF581, U2AF2, LINC01864, ZNF787, ENSG00000279959, ZNF444, ZSCAN5A, ZSCAN5A-AS1,
ZNF582, ZNF582-DT, ZNF543, ZNF548, ENSG00000269533, ZNF17, ZNF749, ZNF772, ENSG00000268163, ENSG00000268266, ZNF549, ZNF550, ZNF416, ZNF530, ZNF134, ZNF211, ZNF551, ENSG00000269026, ZNF552, ENSG00000268750, ZNF587B, ZNF417, ENSG00000269476, ZNF256, ZNF606,
ZNF606-AS1, ZNF544, ENSG00000283515, ERVK3-1, A1BG, ZNF497, ENSG00000252211, ENSG00000268230, ENSG00000269054, RPS5, MIR4754, LINC02560, ENSG00000268543, ZNF324, ZNF446, AC012313.7, SLC27A5, AC012313.9, ZBTB45, UBE2M, ENSG00000267858, MZF1, RPL23AP79, SH3YL1, TMEM18,
TMEM18-DT, ENSG00000290112, TRAPPC12, ADI1, LOC124907725, AC108488.1, RNASEH1, RNASEH1-DT, ENSG00000286905, COLEC11, GRASLND, ENSG00000236790, U91324.1, ENSG00000236008, ID2-AS1, KIDINS220, ENSG00000242136, IAH1, ADAM17, ENSG00000271855, TAF1B, ENSG00000289033, AC104794.3, KLF11, HPCAL1,
PDIA6, RNU7-176P, KCNF1, ROCK2, ENSG00000230952, GREB1, LOC100506405, TRIB2, AC009486.2, DDX1, ENSG00000279663, RAD51AP2, LINC01376, MIR4757, OSR1, TTC32, ENSG00000271991, MATN3, AC023137.1, HS1BP3, GDF7, LDAH, APOB, AC010872.2, AC012506.2,
ENSG00000234946, MFSD2B, SF3B6, FAM228B, PFN4, ITSN2, ENSG00000286829, NCOA1, DNMT3A, ASXL2, KIF3C, ENSG00000286707, SELENOI, ADGRF3, CIMIP2C, AGBL5, AGBL5-AS1, OST4, ZNF513, PPM1G, NRBP1, IFT172, GCKR, ZNF512, ENSG00000259080,
CCDC121, GPN1, SUPT7L, SLC4A1AP, LINC01460, MRPL33, BABAM2, RBKS, FOSL2, RNA5SP89, PPP1CB, LOC100505774, TOGARAM2, YPEL5, LCLAT1, MEMO1, NLRC4, YIPF4, BIRC6, RASGRP3, CRIM1, CRIM1-DT, FEZ2, RACK1P2, HEATR5B,
GPATCH11, EIF2AK2, QPCT, ENSG00000285925, RMDN2, ATL2, AC016995.1, LINC02613, ENSG00000271443, GALM, SRSF7, GEMIN6, DHX57, MORN2, SOS1, TMEM178A, PKDCC, COX7A2L, MTA3, HAAO, ENSG00000288886, ZFP36L2, LINC01126, THADA, PLEKHH2,
C1GALT1C1L, DYNC2LI1, ABCG5, ABCG8, ENSG00000219391, PREPL, CAMKMT, LINC01833, ENSG00000274547, EPAS1, LINC01820, RHOQ, ATP6V1E2, SOCS5, ENSG00000222005, AC093732.1, AC073283.1, EPCAM, ENSG00000234690, FBXO11, LOC100506235, FOXN2, LOC105374593, PPP1R21, ENSG00000272663,
CHAC2, ACYP2, CIMIP6, AC092839.2, EML6, RTN4, MTIF2, PRORSD1P, PNPT1, CCDC85A, VRK2, AC068193.1, BCL11A, REL, REL-DT, AC010733.2, PUS10, PEX13, SANBR, ENSG00000212978, DEMA1, XPO1, ENSG00000213486, FAM161A, ENSG00000289247,
COMMD1, MDH1, WDPCP, PELI1, AC012368.1, LINC02579, ENSG00000288986, LINC02245, CEP68, ACTR2, ENSG00000273763, SPRED2, AC012370.1, RN7SL635P, ENSG00000226819, ETAA1, LINC01829, C1D, ENSG00000283586, RNA5SP96, AAK1, AC092431.1, SNRNP27, MXD1, PCBP1-AS1,
SNRPG, TIMCC, AC022201.2, LINC01143, VAX2, ENSG00000277764, ANKRD53, TEX261, LOC105374796, ENSG00000258881, MCEE, MPHOSPH10, ZNF638, ENSG00000289463, EXOC6B, EMX1, AC012366.1, SFXN5, NOTO, FBXO41, NAT8, ENSG00000204872, TPRKB, DUSP11, ENSG00000287250,
STAMBP, DGUOK, DGUOK-AS1, TET3, AC073046.1, ENSG00000257800, BOLA3, BOLA3-DT, ENSG00000279201, MTHFD2, AC073263.2, ENSG00000234521, WDR54, ENSG00000159239, C2orf81, RTKN, WBP1, MOGS, AC005041.5, MRPL53, TTC31, CCDC142, LBX2, LBX2-AS1, AC005041.3,
TLX2, DQX1, DOK1, M1AP, LOC102724482, HK2, HK2-DT, LINC01291, AC104135.1, LINC01293, TACR1-AS1, LOC124906195, MRPL19, AC022210.2, ENSG00000290085, LINC01964, RETSAT, ELMOD3, AC062037.3, MAT2A, PARTICL, GGCX, VAMP8, VAMP5, RNF181,
ENSG00000288858, TMEM150A, ENSG00000229498, AC012511.1, POLR1A, PTCD3, IMMT, AC009309.1, MRPL35, LOC124900517, KDM3A, CHMP3, RMND5A, RNF103-CHMP3, ENSG00000266931, ANAPC1P2, AC092651.3, RNU2-63P, LOC105374852, FABP1, ENSG00000288734, EIF2AK3, EIF2AK3-DT, LSP1P4, AQP7B,
ENSG00000261522, LOC100133920, CYP4F32P, FAM95A, MRPS5, ZNF514, ZNF892, ENSG00000289370, FAHD2A, ENSG00000248821, ANKRD36C, STARD7, ENSG00000204685, TMEM127, AC021188.1, NEURL3, KANSL3, LMAN2L, ANKRD39, ACTR1B, ZAP70, INPP4A, UNC50, COA5, MGAT4A,
TXNDC9, EIF5B, NMS, LINC01849, NPAS2, RPL31, AC016738.1, CNOT11, MAP4K4, ENSG00000281162, ENSG00000289167, IL18R1, SLC67A2, TMEM182, LINC01831, LINC01159, TGFBRAP1, TSLIG2, ENSG00000272994, FHL2, UXS1, RPL27AP4, SULT1C2, SULT1C4, ENSG00000271284,
GCC2, ENSG00000259863, SEPTIN10, SOWAHC, NPHP1, BUB1, LOC105373554, BCL2L11, MIR4435-2HG, DBF4P2, AC017002.6, ANAPC1, ENSG00000236307, MERTK, ZC3H8, ZC3H6, RGPD8, ENSG00000237753, LOC124907871, IL1RN, PAX8-AS1, PAX8, ZNG1B, MIR1302-3, ENSG00000287165,
WASH2P, RABL2A, RPL23AP7, ACTR3, AC110769.2, LINC01191, LOC124906194, DPP10, ENSG00000224967, CCDC93, ENSG00000279227, STEAP3, DBI, C2orf76, SCTR-AS1, TMEM185B, RALB, LINC01101, AC073257.1, RNU4ATAC, ENSG00000265451, TSN, ERCC3, AC068282.1, MAP3K2,
MAP3K2-DT, PROC, AC010976.1, IWS1, SFT2D3, SAP130, LINC01856, CCDC74B, SMPD4, PTPN18, NBEAP2, AC097532.2, AC097532.3, MAP3K19, R3HDM1, ZRANB3, MCM6, HNMT, KYNU, ENSG00000229143, ORC4, MBD5, ARL5A, AC012066.2, ARL6IP6,
PRPF40A, LINC01876, UPP2, TANK, ENSG00000224467, AC008063.2, IFIH1, GCA, AC019197.1, CSRNP3, TTC21B, SCN9A, STK39, LRP2, BBS5, ENSG00000251569, FASTKD1, PPIG, ENSG00000213160, ENSG00000214369, METTL5, UBR3, RNU6-1006P, ENSG00000213981, ERICH2,
ENSG00000234350, TLK1, DCAF17, METTL8, SLC25A12, HAT1, LOC105373742, ITGA6, ENSG00000232788, CDCA7, SP9, CIRSR, SCRN3, AC010894.3, CHN1, RNU6-1290P, ATF2, MIR933, AC096649.1, ATP5MC3, ENSG00000289349, ENSG00000279160, ENSG00000218175, HNRNPA3, AC079305.3,
MIR4444-1, MIR3128, NFE2L2, AC079305.1, LOC124906145, ENSG00000237655, IFT70A, RBM45, SESTD1, UBE2E3, ENSG00000236153, MIR4437, ENSG00000289389, NCKAP1, NUP35, TFPI, AC133106.1, SLC40A1, ASNSD1, ASDURF, ENSG00000286165, OSGEPL1, OSGEPL1-AS1, AKAP19, INPP1,
GLS, CAVIN2, ENSG00000233766, ENSG00000213946, ENSG00000226242, DNAH7, STK17B, GTF3C3, MARS2, SATB2, FTCDNL1, C2orf69, LOC101927687, TYW5, MAIP1, AOX1, ENSG00000244301, ENSG00000291279, BZW1, BZW1-AS1, BICD1P1, NDUFB3, HYCC2, CFLAR, CFLAR-AS1,
CASP10, CASP8, STRADB, TRAK2, ALS2, PSMA2P3, AC079354.2, BMPR2, AC064836.3, CARF, WDR12, RAPH1, ENSG00000227946, SNORD51, ENSG00000277502, snoZ196, FAM237A, FASTKD2, MDH1B, CREB1, CCNYL1, AC083900.1, PLEKHM3, RPL9P14, CRYGC,
IDH1, IDH1-AS1, UNC80, CPS1, LANCL1, ENSG00000288732, ENSG00000289002, VWC2L, LOC102724849, ENSG00000237525, SMARCAL1, ENSG00000235042, RPL37A, RPL37A-DT, IGFBP2, ENSG00000233143, DIRC3, TNS1, AAMP, PNKD, VIL1, BCS1L, ZNF142, RNF25, STK36,
CYP27A1, NHEJ1, AC068946.3, ANKZF1, ATG9A, AC114803.1, PTPRN, RESP18, DNPEP, DNPEP-AS1, SPEGNB, GMPPA, AC053503.5, SLC4A3, LOC124908064, EPHA4, ACSL3, SERPINE2, CUL3, IRS1, AC010735.2, MFF, MFF-DT, SLC19A3, CCL20,
LOC124907995, DNER, TRIP12, FBXO36, SP110, SP140L, ENSG00000279964, ITM2C, COPS7B, EIF4E2, TIGD1, MIR5001, EFHD1, GIGYF2, NGEF, LOC101928881, DGKD, AC013726.1, UGT1A11P, ENSG00000248114, ENSG00000280744, AGAP1-IT1, AC084030.1, ENSG00000222449, LRRFIP1,
ENSG00000288857, UBE2F, UBE2F-SCLY, SCLY, ESPNL, ILKAP, HES6, NDUFA10, OTOS, AC124861.1, MIR149, GPR35, AGXT, MAB21L4, UICLM, SNED1, AC093585.1, HDLBP, FARP2, STK25, ENSG00000289555, BOK, LOC105373974, DTYMK, ING5,
NEU4, PDCD1, ENSG00000289556, LINC03100, ENSG00000291147, C20orf96, NRSN2, NRSN2-AS1, SRXN1, SNPH, SDCBP2, SDCBP2-AS1, SIRPG-AS1, LOC100289473, PDYN-AS1, ENSG00000226644, ENSG00000286022, AL121899.4, ZNF343, ENSG00000256566, NOP56, MIR1292, EBF4, UBOX5, FASTKD5,
LZTS3, ENSG00000289183, SLC4A11, AL109976.1, ADISSP, SPEF1, LINC01730, ENSG00000274949, MAVS, PANK2, ENSG00000229539, RNF24, SMOX, ADRA1D, PRNP, AL133396.2, SLC23A2, CDS2, PCNA, LINC00654, GPCPD1, SHLD1, CRLS1, FERMT1, HSPBAP1P1,
TMX4, ENSG00000229766, ENSG00000182621, SNAP25, SNAP25-AS1, MKKS, ENSG00000230990, AL161938.1, ESF1, NDUFAF5, FLRT3, KIF16B, BFSP1, DSTN, RRBP1, AL035045.1, ENSG00000218902, KAT14, PET117, ZNF133, DZANK1, POLR3F, RBBP9, RIN2, AL121761.1,
CFAP61, CRNKL1, KIZ, RNA5SP477, XRN2, AL117332.1, ENSG00000233492, LOC284788, LOC105372564, LINC00261, ENSG00000279164, CST5, ENSG00000236168, ACSS1, ENSG00000279322, PYGB, ENSG00000236542, ENSG00000226465, ENSG00000277112, ENSG00000290900, HM13, MCTS2, HM13-AS1, RNU6-384P, AL110115.2,
TTLL9, PDRG1, XKR7, KIF3B, ENSG00000287850, ASXL1, NOL4L, ENSG00000286311, AL133343.1, MAPRE1, RPL12P3, CDK5RAP1, ENSG00000288878, CBFA2T2, NECAB3, AL121906.1, CHMP4B, ZNF341-AS1, RALY, RALY-AS1, XPOTP1, AHCY, CDC42P1, TP53INP2, NCOA6,
EDEM2, AL356652.1, ENSG00000235214, EIF6, CPNE1, RBM12, SCAND1, AL035420.1, AL035420.3, DLGAP4, ENSG00000289373, NDRG3, DSN1, MTCL2, TLDC2, RBL1, AL136172.1, MANBAL, BLCAP, CTNNBL1, TGM2, SNHG17, SNHG11, RALGAPB, SACK1D,
DHX35, ENSG00000261431, AL023803.3, ZHX3, CHD6, L3MBTL1, SGK2, ENSG00000215467, MYBL2, JPH2, HNF4A-AS1, HNF4A, ENSG00000168746, SERINC3, PKIG, SYS1, SYS1-DBNDD2, DNTTIP1, WFDC3, UBE2C, TNNC2, ZSWIM1, CTSA, NEURL2, PLTP,
SLC12A5-AS1, SLC12A5, NCOA5, ZNF334, SLC13A3, AL133520.1, LOC100131496, ENSG00000289895, RNU6-563P, NCOA3, AL354813.1, SULF2, AL357558.3, LINC00494, AL035106.1, KCNB1, B4GALT5, RNU6-919P, SLC9A8, KRT18P4, AL161937.1, LINC01273, RIPOR3, RIPOR3-AS1, BCAS4,
DPM1, MOCS3, NFATC2, ZFP64, ENSG00000231703, ENSG00000259723, ENSG00000197670, ENSG00000287886, BCAS1, CYP24A1, PFDN4, AURKA, CSTF1, CASS4, AL109806.2, ENSG00000124097, PCK1, GNAS, NELFCD, ENSG00000285091, ATP5F1E, ENSG00000289837, PRELID3B, MIR3195, LOC105372705,
MTG2, ENSG00000289537, HRH3, ENSG00000130703, ADRM1, CABLES2, ENSG00000275437, SLCO4A1, AL357033.1, AL357033.3, OGFR, OGFR-AS1, TCFL5, AL096828.6, YTHDF1, BIRC7, PTK6, GMEB2, MHENCR, TNFRSF6B, ARFRP1, ZGPAT, ENSG00000273154, SLC2A4RG, ENSG00000229299,
DNAJC5, RNU1-134P, UCKL1, ZNF512B, C20orf204, TCEA2, AL355803.1, MYT1, PCMTD2, IQSEC3P3, LOC105377134, AJ009632.2, USP25, LINC01549, ENSG00000226580, CXADR, C21orf91, MRPL39, ATP5PF, GABPA, APP, APP-DT, HEMK2, LTN1, RWDD2B,
USP16, AF129075.2, MAP3K7CL, LINC00189, SOD1, ENSG00000234509, HUNK, MRAP-AS1, RNA5SP490, CFAP298, CFAP298-TCP10L, PAXBP1, EPCIP-AS1, IFNAR2, IFNAR2-IL10RB, TMEM50B, DNAJC28, DONSON, ITSN1, CRYZL1, ENSG00000237945, LOC124905013, KCNE1, RCAN1, ENSG00000288711,
LINC00160, LINC01426, RUNX1-AS1, SETD4, ENSG00000236677, RNU6-992P, CBR1, ENSG00000289001, DOP1B, CLDN14, HLCS, HLCS-AS1, TTC3, PIGP, AP001432.1, LINC00114, ETS2, LOC101928398, ENSG00000289445, GET1, LCA5L, SH3BGR, FAM3B, MX2, MX1,
ENSG00000227702, LINC00112, LINC00479, PRDM15, C2CD2, ZBTB21, ZNF295-AS1, ABCG1, RNA5SP492, TFF3, TFF1, PDE9A, AP001628.2, WDR4, NDUFV3, MIR6070, PDXK, TMEM97P1, RRP1, AGPAT3, ENSG00000288593, PFKL, CFAP410, AP001062.2, LOC124905068,
LRRC3, LRRC3-DT, ENSG00000274225, ENSG00000289857, ENSG00000182912, SUMO3, AL844908.2, ADARB1, SSR4P1, ENSG00000288842, BX322557.1, COL18A1, ENSG00000273796, COL18A1-AS2, ENSG00000288885, LOC101928796, COL6A1, FTCD, LSS, MCM3AP-AS1, LOC128092249, DIP2A, ENSG00000289421, ENSG00000289511, ENSG00000283023,
SLC25A18, BCL2L13, ATP6V1E1, LINC00528, AC004471.1, ESS2, SLC25A1, CLTCL1, ENSG00000287146, GP1BB, GNB1L, ENSG00000289960, COMT, MIR4761, ARVCF, DGCR8, TRMT2A, RANBP1, ZDHHC8, KLHL22, TMEM191A, CRKL, AIFM3, ENSG00000285314, ENSG00000284060,
P2RX6, ENSG00000284130, BCRP2, HIC2, UBE2L3, YDJC, SDF2L1, AP000553.3, PPIL2, YPEL1, PPM1F, ENSG00000224086, TOP3B, IGLV4-69, IGLVV-66, ENSG00000275361, ENSG00000233720, ENSG00000224465, IGLV6-57, IGLV10-54, ENSG00000286129, IGLV9-49, IGLV7-43, IGLVI-42, ENSG00000253889,
IGLV5-37, IGLV1-36, ZNF280A, ENSG00000226420, GNAZ, RSPH14, BCR, BCRP8, RPS10P30, ENSG00000234928, ENSG00000227755, LOC124900476, ENSG00000224277, GUSBP11, ENSG00000290440, CHCHD10, SMARCB1, SLC2A11, AP000350.5, ENSG00000251357, ENSG00000218537, CABIN1, SUSD2, ENSG00000215464, SPECC1L,
SPECC1L-ADORA2A, ADORA2A-AS1, LRRC75B, BCRP3, ENSG00000284233, ENSG00000237601, CRYBB2P1, GRK3, GRK3-AS1, HPS4, SRRD, TPST2, Z99774.1, MIATNB, ENSG00000275942, ENSG00000276991, PITPNB, TTC28-AS1, ENSG00000277460, TTC28, HSCB, CHEK2, XBP1, Z93930.2, Z93930.3,
ZNRF3, ZNRF3-AS1, KREMEN1, RHBDD3, EWSR1, AP1B1, ENSG00000290778, THOC5, NIPSNAP1, NF2, ASCC2, MTMR3, LIF, LIF-AS2, CASTOR1, SEC14L2, LOC105372990, SEC14L4, SEC14L6, ENSG00000225774, GAL3ST1, PES1, DUSP18, OSBP2, MORC2-AS1,
ENSG00000275307, SELENOM, INPP5J, RNF185, MIR3928, RNU6-1128P, PATZ1, ENSG00000213888, EIF4ENIF1, AL096701.4, PISD, DEPDC5, YWHAH, YWHAH-AS1, AL008719.1, RFPL2, RTCB, FBXO7, ENSG00000236054, SYN3, LARGE1, Z82244.2, Z82244.1, MCM5, MB,
APOL6, AL049748.1, RBFOX2, APOL3, APOL4, MYH9, CACNG2, ENSG00000234688, MPST, ENSG00000287236, TMPRSS6, MFNG, CARD10, LGALS2, PDXP-DT, PDXP, TRIOBP, ANKRD54, EIF3L, MICALL1, POLR2F, C22orf23, POLR2F-AS1, PICK1, PLA2G6,
MAFF, ENSG00000228620, ENSG00000286144, DMC1, JOSD1, AL021707.3, AL021707.5, SUN2, DNAL4, NPTXR, CBX6, APOBEC3C, ENSG00000284554, APOBEC3D, APOBEC3F, CBX7, PDGFB, AL031590.1, RPL3, SNORD43, MIEF1, ATF4, GRAP2, MRTFA, MCHR1,
SLC25A17, ST13, XPNPEP3, RBX1, EP300, EP300-AS1, TEF, TOB2, ENSG00000289841, PHF5A, ACO2, POLR3H, SNU13, CCDC134, SREBF2, SEPTIN3, NDUFA6, NDUFA6-DT, AL021878.2, CYP2D6, ENSG00000227370, TCF20, ENSG00000182057, LOC101927344, SERHL2,
RRP7BP, POLDIP3, Z93241.1, RNU12, CYB5R3, ARFGAP3, PACSIN2, TTLL12, Z82214.1, LINC01639, SAMM50, PARVB, PRR5, PRR5-ARHGAP8, NUP50, NUP50-DT, KIAA0930, AL008718.2, SIRAL2, FBLN1, Z95331.1, LOC124905134, ENSG00000231711, PPARA, CDPF1,
ENSG00000289858, TTC38, TBC1D22A, TRCR1, TAFA5, BRD1, ZBED4, BX539320.1, PIM3, MOV10L1, SELENOO, TRABD-AS1, MAPK11, PLXNB2, PPP6R2, MIOX, NCAPH2, LMF2, SCO2, CIMAP1B, SYCE3, CHKB, CHKB-DT, MAPK8IP2, ARSA,
ENSG00000289244, RPL23AP82, RABL2B, SETMAR, ITPR1, ITPR1-DT, ENSG00000275981, EGOT, LOC124906209, BHLHE40, EDEM1, AC026202.2, AC026202.3, LMCD1, ENSG00000227110, SSUH2, ENSG00000291007, SETD5, BRPF1, CAMK1, RPUSD3, CIDEC, JAGN1, EMC3, ENSG00000291224,
IRAK2, ENSG00000272410, GHRL, ATP2B2, AC022001.3, VGLL4, TIMP4, PPARG, TSEN2, RAF1, ENSG00000290072, IQSEC1, ENSG00000238138, ENSG00000223398, XPC, LSM3, SLC6A6, CCDC174, NR2C2, FGD5-AS1, CAPN7, COL6A4P1, MIR4270, BTD, ANKRD28,
AC090945.1, AC090953.2, TBC1D5, RAB5A, EFHB, ENSG00000223791, UBE2E1, THRB, ENSG00000228791, ENSG00000265028, ENSG00000272554, RARB, NGLY1, OXSM, NEK10, AC099535.2, SLC4A7, EOMES, TGFBR2, KLHL25P1, STT3B, ENSG00000288926, OSBPL10, ZNF860, GPD1L,
CMTM8, AC097639.1, CMTM6, CNOT10, FBXL2, LOC124909362, CLASP2, MLH1, EPM2AIP1, RNU6-1301P, ENSG00000224080, LRRFIP2, ENSG00000290046, AC097359.3, GOLGA4, GOLGA4-AS1, VILL, PLCD1, OXSR1, XYLB, ACVR2B-AS1, WDR48, SCN11A, RPSA, AC099332.1,
EIF1B, ENTPD3-AS1, ENSG00000291315, ENSG00000223797, RPL14, LOC105377043, AC099541.1, CTNNB1, ULK4, VIPR1, SS18L2, SEC22C, ENSG00000289558, ZBTB47, ENSG00000230084, CCDC13-AS1, CYP8B1, SNRK, C3orf86P, ZNF660, KIAA1143, KIF15, SACM1L, ENSG00000230530, CRIPTO,
LRRC2, CCDC12, NBEAL2, SNORD13P3, KIF9, KLHL18, SCAP, SMARCC1, DHX30, RPS27P30, MAP4, CDC25A, NME6, ENSG00000289043, CCDC51, TMA7, ENSG00000164053, AC134772.1, SHISA5, UCN2, PRKAR2A, PRKAR2A-AS1, SLC25A20, ARIH2, ARIH2OS,
NDUFAF3, DALRD3, LAMB2, CCDC71, KLHDC8B, USP4, RHOA, TCTA, ENSG00000290318, AMT, DAG1, APEH, ENSG00000259970, RNF123, MST1, INKA1, UBA7, MON1A, RBM5, GNAI2, LINC03143, HYAL3, NAA80, HYAL1, HYAL2,
C3orf18, HEMK1, AC096920.1, MANF, ENSG00000288988, RBM15B, RAD54L2, TEX264, LOC124906237, ABHD14B, ENSG00000272762, ACY1, RPL29, DUSP7, TWF2-DT, TWF2, GLYCTK, STAB1, UQCC5, SPCS1, NEK4, ITIH1, ITIH3, STIMATE, STIMATE-MUSTN1,
SFMBT1, RFT1, PRKCD, AC097015.1, TKT, SELENOK, ENSG00000289063, CCDC66, ARHGEF3, SPATA12, AC097358.2, IL17RD, DNAH12, ENSG00000174840, AC092418.2, DENND6A, DENND6A-DT, SLMAP, FLNB, PDHB, KCTD6, AC116036.2, ACOX2, PTPRG, CADPS,
THOC7, ATXN7, SCAANT1, ENSG00000239926, MAGI1, KBTBD8, AC020655.1, AC114401.1, TMF1, ARL6IP5, FRMD4B, FOXP1, LOC105377155, ENSG00000270562, LINC00870, ENSG00000163602, MTCO3P47, SHQ1, LINC02018, MIR3923, GBE1, LINC02008, CADM2, CGGBP1, C3orf38,
EPHA3, NSUN3, DHFR2, RIOX2, ST3GAL6, ENSG00000239445, FILIP1L, NIT2, TOMM70, LNP1, ADGRG7, TFG, SENP7, TRMT10C, ZBTB11, ZBTB11-AS1, RPL24, ENSG00000244119, CEP97, NXPE3, ENSG00000241754, ALCAM, LINC00636, IFT57, CIP2A,
DZIP3, ENSG00000240766, PHLDB2, C3orf52, SLC9C1, GTPBP8, AC074044.1, CFAP44, USF3, ZDHHC23, AC128687.2, QTRT2, CCDC191, DRD3, ZBTB20, ZBTB20-AS4, AC026341.1, ENSG00000288896, AC092468.1, LOC124909412, LINC03051, B4GALT4, TIMMDC1, ENSG00000272662, COX17,
NR1I2, GSK3B, GSK3B-DT, LRRC58, BTNL12P, ENSG00000282950, NDUFB4, RABL3, GTF2E1, STXBP5L, AC072026.2, GOLGB1, ENSG00000288868, EAF2, IQCB1, FAM162A, MIX23, KPNA1, LOC107984000, PARP9, DTX3L, EIF4BP8, PARP14, SEMA5B, PDIA5,
HACD2, ENSG00000239523, MYLK, KALRN, AC022336.2, UMPS, ENSG00000288713, ENSG00000244286, ITGB5, ZNF148, ENSG00000289324, YTHDF3P1, ALG1L1P, SLC41A3, LOC124909425, ALDH1L1, ALDH1L1-AS2, LOC105374088, KLF15, ZXDC, UROC1, CHST13, TXNRD3, PLXNA1, MCM2,
TPRA1, ABTB1, EEFSEC, RUVBL1, GATA2, ENSG00000244300, RPN1, RAB7A, ACAD9-DT, AC108673.2, ISY1, ISY1-RAB43, ENSG00000288996, ENSG00000289351, EFCAB12, CARMIL2P1, ENSG00000249846, FAM86HP, PIK3R4, AC097105.1, ASTE1, NEK11, MRPL3, LOC105374114, BCL2L12P1,
CPNE4, DNAJC13, NPHP3, NPHP3-AS1, NPHP3-ACAD11, ENSG00000201827, CDV3, RNU6-678P, ENSG00000244062, SRPRB, AC080128.2, C3orf36, SLCO2A1, ENSG00000243832, RYK, AMOTL2, DZIP1L, DBR1, ARMC8, NME9, ESYT3, PIK3CB, MRPS22, COPB2, COPB2-DT,
RBP1, NMNAT3, SLC25A36, ZBTB38, LRRC78P, RNF7, ENSG00000285558, TFDP2, ATR, TRPC1, HLMR1, PAQR9, U2SURP, U2SURP-AS1, DIPK2A, PLSCR1, PLSCR5-AS1, GYG1, HPS3, EEF1A1P45, WWTR1, WWTR1-AS1, COMMD2, TSC22D2, SERP1,
SELENOT, ERICH6, ERICH6-AS1, ENSG00000244668, GPR171, AADACP1, AADAC, MISO1, GMPS, SSR3, TIPARP, LINC00886, LEKR1, LINC00881, ENSG00000289409, LINC00880, RNA5SP146, AC092944.1, RSRC1, MLF1, MLF1-DT, GFM1, MFSD1, AC080013.5, IQCJ-SCHIP1,
IL12A, C3orf80, IL12A-AS1, PPM1L, ENSG00000260572, SPTSSB, LINC01322, PDCD10, SERPINI1, GOLIM4, AC069243.1, RPL21P43, TERC, Telomerase-vert, ACTRT3, AC078802.1, MYNN, LRRC31, SEC62, FHL1P1, GPR160, PHC3, PRKCI, FNDC3B, TNFSF10,
LINC02068, NCEH1, AC108667.2, TBL1XR1, LOC124900562, LINC02015, PIK3CA, KCNMB3, MFN1, NDUFB5, MRPL47, ENSG00000288698, USP13, TTC14, TTC14-DT, FXR1, DNAJC19, SOX2-OT, AC021055.1, MCCC1, SNHG33, KLHL24, PARL, RPSAP31, ENSG00000283765,
ABCC5, AP2M1, ABCF3, VWA5B2, MIR1224, PSMD2, EIF4G1, POLR2H, THPO, ENSG00000289500, MAGEF1, LOC107986163, VPS8, EHHADH, MIR5588, MAP3K13, TMEM41A, TMEM41A-DT, IGF2BP2-AS1, MIR548AQ, IGF2BP2, NMRAL2P, ETV5, DGKG, DNAJB11,
TBCCD1, AHSG, HRG, ENSG00000197099, HRGP1, ENSG00000226652, EIF4A2, AC112907.3, LINC02043, MASP1, LOC101929130, SST, BCL6, ENSG00000289331, ENSG00000290021, AC092941.2, AC022498.1, IL1RAP, GMNC, LOC124906319, OPA1, EEF1A1P23, LINC02028, LOC102724877, ENSG00000232874,
HES1, ENSG00000289385, CPN2, ENSG00000271483, LSG1, XXYLT1, ACAP2, PPP1R2, AC069213.1, SDHAP2, AC233280.1, TNK2, ENSG00000289747, ENSG00000260261, ENSG00000290762, SDHAP1, ZDHHC19, DYNLT2B, TM4SF19-AS1, ENSG00000272741, UBXN7, RNF168, SENP5, ENSG00000289446, PIGZ,
MELTF, MIR4797, DLG1, DLG1-AS1, AC128709.1, LOC105374308, AC128709.3, BDH1, SDHAP4, FYTTD1, RUBCN, DRC9, RPL35A, RNU6-821P, ENSG00000242686, ATP5ME, MYL5, SLC49A3, PCGF3, PCGF3-AS2, PCGF3-AS1, ENSG00000289983, IDUA, SLC26A1, FGFRL1,
SPON2, CTBP1, MAEA, UVSSA, AC078852.2, NSD2, NELFA, NICOL1, MXD4, RNF4, TNIP2, SH3BP2, ADD1, ENSG00000249673, HTT, HTT-AS, HGFAC, DOK7, ENSG00000270090, ENSG00000216560, STX18, STX18-AS1, EVC, WFS1, LINC02481,
MRFAP1L1, ENSG00000287331, KIAA0232, TBC1D14, TADA2B, CFAP184, ENSG00000245468, PSAPL1, MIR4274, AFAP1, MIR95, SH3TC1, ACOX3, TRMT44, LOC105369250, FAM86MP, AC105916.1, SLC2A9-AS1, SLC2A9, RNA5SP155, LINC02360, AC007370.1, NKX3-2, BOD1L1, MIR5091,
CPEB2, CPEB2-DT, CC2D2A, ENSG00000286280, TAPT1-AS1, CLRN2, NCAPG, DCAF16, SLIT2, PACRGL, ADGRA3, AC093607.1, ATP5MGP3, PI4K2B, ANAPC4, SMIM20, TBC1D19, RELL1, RNA5SP158, TLR6, FAM114A1, MIR574, UGDH, UGDH-AS1, SMIM14,
SMIM14-DT, UBE2K, N4BP2, ENSG00000205794, LINC02265, RBM47, SLC30A9, ATP8A1, ENSG00000260519, COMMD8, LOC107986277, ATP10D, ENSG00000286294, NIPAL1, CNGA1, TEC, FRYL, OCIAD1, LRRC66, SGCB, USP46, USP46-DT, SNORA26, AC104066.4, ERVMER34-1,
LOC107986281, SCFD2, LNX1, CHIC2, ENSG00000287534, SRD5A3, EXOC1, CEP135, EXOC1-AS1, ENSG00000283156, ENSG00000290817, SRP72, ENSG00000289393, REST, AC069307.1, POLR2B, LOC105377261, UBA6, UBA6-DT, LOC100422188, YTHDC1, ENSG00000249472, UGT2B10, ENSG00000248547, UGT2A3,
ENSG00000251685, LOC100422020, UGT2B7, LOC642474, UGT2B11-AS1, UGT2B11, ENSG00000249763, ENSG00000250612, ENSG00000215110, UGT2B4, UGT2A3P7, SULT1E1, MOB1B, MOB1B-AS1, DCK, COX18, ANKRD17, ANKRD17-DT, AFM, CXCL8, CXCL2, ENSG00000289241, BTC, RCHY1, THAP6,
G3BP2, FAM47E, FAM47E-STBD1, STBD1, ENSG00000289515, SOWAHB, CCNI, ENSG00000289496, CCNG2, CNOT6L, ENSG00000289379, MRPL1, ENSG00000248926, FRAS1, BMP2K, PAQR3, ENSG00000249307, ANTXR2, CFAP299, SEC31A, THAP9, THAP9-AS1, RNU6-615P, LIN54, COPS4,
PLAC8, HELQ, MRPS18C, ABRAXAS1, CDS1, ARHGAP24, ENSG00000284968, LOC100419572, KLHL8, RN7SL681P, HSD17B11, NUDT9, SPP1, PKD2, ABCG2, RPL31P24, HERC5, HERC3, FAM13A, TIGD2, AC105445.1, PDLIM5, EIF4E, AC019131.1, MIR3684,
AC019131.2, ADH5, LOC100507053, ADH6, ADH1A, MTTP, LAMTOR3, PPP3CA, PPP3CA-DT, SLC39A8, ENSG00000248161, UBE2D3, CISD2, SLC9B1, SLC9B2, BDH2, CENPE, ENSG00000248740, CXXC4, AC004069.1, TET2, GSTCD, INTS12, AIMP1, DKK2,
PAPSS1, SGMS2, CYP2U1, CYP2U1-AS1, HADH, RPL34, RPL34-DT, ETNPPL, SEC24B, SEC24B-AS1, PLA2G12A, CFI, ENSG00000285330, GAR1, GAR1-DT, LOC105377366, LINC02945, AP1AR, ENSG00000260526, TIFA, ZGRF1, LARP7, ANK2, SNHG8, SNORA24,
PRSS12, ENSG00000291201, ARLN, PDE5A, EXOSC9, CCNA2, BBS7, BBS7-DT, BLTP1, LOC124900774, LINC01091, FAT4, INTU, HSPA4L, PLK4, MFSD8, ABHD18, AC078850.2, JADE1, NOCT, RN7SL382P, ELF2, ENSG00000288785, RNU6-506P, NDUFC1,
NAA15, RAB33B, RAB33B-AS1, MGST2, ENSG00000290022, SCOC, ENSG00000196951, TBC1D9-AS1, TBC1D9, ENSG00000273472, NOAZFP, GUSBP5, ANAPC10, ABCE1, ENSG00000285713, OTUD4, ENSG00000240992, SMAD1, ZNF827, LSM6, AC097372.1, PRMT9, ARHGAP10, RPS3A, SH3D19,
FBXW7, MIR4453HG, MIR4453, ARFIP1, TIGD4, AC093599.1, TRIM2, TMEM131L, TLR2P1, DCHS2, FGA, ENSG00000287770, FGG, CTSO, PDGFC, GRIA2, GASK1B-AS1, GASK1B, ETFDH, C4orf46, PPID, FNIP2, PSME2P3, TMA16, TMEM192,
CPE, DDX60L, RNY4P17, CBR4, ENSG00000251445, NEK1, CLCN3, ENSG00000198948, AADAT, HMGB2, SAP30, SAP30-DT, FBXO8, CEP44, NEIL3, DCTD, AC019193.2, WWC2, WWC2-AS2, CDKN2AIP, ENSG00000254233, ACSL1, ENSG00000286256, SLC25A4, LRP2BP,
ANKRD37, UFSP2, CFAP96, PDLIM3, SORBS2, TLR3, CYP4V2, FLJ38576, KLKB1, F11, ENSG00000249539, ENSG00000249378, ENSG00000289879, FRG1, FRG1-DT, ENSG00000248925, PDCD6, PDCD6-AHRR, CEP72, ENSG00000249650, SLC12A7, TERT, CLPTM1L, ENSG00000286388, LINC01511
